Fetal Distress
Homo sapiens, DisGeNET, all sources

UMLS: C0015930
Class: Pathologic Function

Score 0.3 or more (1):
- OXT (oxytocin/neurophysin I prepropeptide)

Score 0.1 to 0.3 (39):
EPO, EPOR, ALDH7A1, IL1RN, MT-ND1, MT-ND2, MT-ND3, NDUFA1, NDUFA6, NDUFB3, NDUFB9, NDUFB10, NDUFS1, NDUFS2, NDUFS3, NDUFV1, NDUFS4, NDUFS6, NDUFS8, NDUFV2, ATP8B1, ABCB4, RPL11, SLC6A9, SON,
NDUFAF3, OSTM1, NDUFAF4, NDUFAF1, TIMMDC1, NDUFB11, FOXRED1, TMEM126B, ALG8, NDUFAF5, NUBPL, NDUFAF2, NDUFA11, NDUFS7

Score below 0.1, mostly text-mined (4):
HSD11B2, IL6, KCNQ1, PTPRC
